central nervous system formation (GO:0021556)
Homo sapiens, miEAA, GO Annotations indirect mature

microRNAs (16):
- hsa-let-7a-5p
- hsa-let-7e-5p
- hsa-miR-1301-3p
- hsa-miR-145-5p
- hsa-miR-192-5p
- hsa-miR-193b-3p
- hsa-miR-195-5p
- hsa-miR-215-5p
- hsa-miR-26a-5p
- hsa-miR-331-3p
- hsa-miR-34a-5p
- hsa-miR-423-3p
- hsa-miR-589-3p
- hsa-miR-615-3p
- hsa-miR-9-5p
- hsa-miR-93-5p
